synaptic vesicle endocytosis
Sus scrofa, Gene Ontology annotations

A vesicle-mediated transport process, in which the synaptic vesicle membrane constituents are retrieved from the presynaptic membrane on the axon terminal after neurotransmitter secretion by exocytosis. Synaptic vesicle endocytosis can occur via clathrin-dependent and clathrin-independent mechanisms.

Identifier: GO:0048488
Parent terms: is a presynaptic endocytosis; part of synaptic vesicle recycling
Child terms with annotated genes: synaptic vesicle budding from presynaptic endocytic zone membrane (5); synaptic vesicle uncoating (1); clathrin-dependent synaptic vesicle endocytosis (1)
Aspect: biological process
Evidence codes: IBA biological aspect of ancestor; IEA electronic annotation

Genes annotated directly (3):
- SYNJ2 (synaptojanin 2): involved in, IBA; IEA
- SYNJ1 (synaptojanin 1): involved in, IBA; IEA
- FCHO2 (FCH and mu domain containing endocytic adaptor 2): involved in, IBA; IEA

Genes annotated directly: involved in, IEA (13):
DIAPH1, AP2B1, AP2S1, DNM3, EPS15L1, PIK3C3, BTBD8, SCRIB, ITSN1, PACSIN1, AP2A1, SH3GL1, AP2A2

Genes annotated directly: involved in, IBA (7):
OPHN1, AMPH, SNCG, PPP1R21, NLGN3, SNCA, STON2

Further genes annotated to more specific terms (5):
MX2 DNAJC6 MX1 DNM1 DNM2
